Organism: Sus scrofa
Source: Gene Ontology annotations
Aspect: biological process
Evidence codes: IBA biological aspect of ancestor; IEA electronic annotation; ISS sequence or structural similarity

Genes annotated directly (2):
- KCNB1 (potassium voltage-gated channel subfamily B member 1): involved in, ISS
- GNAQ (G protein subunit alpha q): involved in, IBA

Genes annotated directly: involved in, IEA (4):
GRIK2 SLC1A1 GRIK3 GRIN2A

Further genes annotated to more specific terms (29):
- GRID2
- GRM3
- GRIK5
- GRM4
- GRM6
- FYN (FYN proto-oncogene, Src family tyrosine kinase)
- GRM1
- GRM5
- GRM8
- GRIN2B
- GRIA1
- HOMER3 (homer scaffold protein 3)
- TRPM1 (transient receptor potential cation channel subfamily M member 1)
- GRIN1
- NLGN1 (neuroligin 1)
- GRM2
- ADRB2 (adrenoceptor beta 2)
- GRIN3B
- HOMER2 (homer scaffold protein 2)
- GRIA2
- GRIN2D
- GRIN3A
- GRIA4
- HOMER1 (homer scaffold protein 1)
- APP (amyloid beta precursor protein)
- GRIA3
- GRM7
- GRID1
- GRIN2C

GO term: glutamate receptor signaling pathway
The series of molecular signals initiated by the binding of glutamate to its receptor on the surface of a target cell, and ending with the regulation of a downstream cellular process, e.g. transcription.
Identifier: GO:0007215
Synonyms: glutamate signaling pathway; glutamate signalling pathway
Parent terms: is a cell surface receptor signaling pathway
Child terms with annotated genes: G protein-coupled glutamate receptor signaling pathway (14); ionotropic glutamate receptor signaling pathway (19)
